B-Lymphocytes
Mus musculus, miEAA, miRWalk Organs mature

microRNAs (7):
mmu-miR-149-5p, mmu-miR-223-3p, mmu-miR-155-5p, mmu-miR-19b-3p, mmu-miR-34a-5p, mmu-miR-181b-5p, mmu-miR-30b-5p
